Factor: D19B
Organism: Drosophila melanogaster
Source: GTRD 18.06
Method: at least one ChIP-seq meta-cluster of the factor in the promoter, -1000 to +100 bp from the transcription start site

Bound genes (40):
alpha-Est10, Art3, asRNA:CR44969, ATPsynCF6, CG10435, CG10602, CG17726, CG18428, CG32115, CG33506, CG43293, CG4658, CG4822, CG5151, CG5846, CG5958, CG7601, CG7668, CIA30, D19B, Dip-B, eIF2Bbeta, eIF4EHP, HmgZ, Hrd3,
larp, lncRNA:CR44619, mRpS10, Mur2B, nop5, Nt5b, Pbp95, ph-p, PTPMT1, rdx, Sema1a, Shrm, Src64B, tRNA:Asp-GTC-1-4, Ugalt
